# MP_DECREASED_MATURE_NK_CELL_NUMBER

Organism: Mus musculus
Source: MSigDB 2026.2.Mm, Mammalian Phenotype Ontology

reduction in the number of NK cells expressing the maturation marker CD11b

Members (15):
Arpc1b, Bach2, Cog6, Cstb, Dph6, Gm36723, Gmds, H2-Q10, Il18bp, Kctd9, Prkab1, Rwdd1, Sik3, Spink14, Tent5a

Exact source: MP:0013672
